Organism: Saccharomyces cerevisiae S288C
Source: Alliance of Genome Resources disease annotations
Evidence codes: IEA electronic annotation; IMP mutant phenotype; ISS sequence or structural similarity

Associated genes (1):
- SEC53 (phosphomannomutase SEC53): implicated, IMP PMID:36214454; ISS based on PMM2 (Hsa) PMID:30530630; ISS based on PMM2 (Hsa) PMID:36214454 | implicated via orthology, IEA based on PMM2 (Hsa)

Disease: congenital disorder of glycosylation Ia
A congenital disorder of glycosylation I that is characterized by a severe encephalopathy with axial hypotonia, abnormal eye movement, pronounced psychomotor retardation, peripheral neuropathy, cerebellar hypoplasia, and retinitis pigmentosa and has material basis in homozygous or compound heterozygous mutation in the gene encoding phosphomannomutase-2 on chromosome 16p13.
Identifier: DOID:0080552
Synonyms: carbohydrate-deficient glycoprotein syndrome type 1A; carbohydrate-deficient glycoprotein syndrome type Ia; CDG1A; CDG Ia; CDGIa; congenital disorder of glycosylation 1a
Parent terms: is a congenital disorder of glycosylation type I; is a autosomal recessive disease
